cellular response to starvation
Rattus norvegicus, Gene Ontology annotations

Any process that results in a change in state or activity of a cell (in terms of movement, secretion, enzyme production, gene expression, etc.) as a result of deprivation of nourishment.

Identifier: GO:0009267
Parent terms: is a cellular response to nutrient levels; is a cellular response to stress; is a response to starvation
Child terms with annotated genes: cellular response to nitrogen starvation (10); cellular response to iron ion starvation (2); cellular response to magnesium starvation (1); cellular response to phosphate starvation (2); cellular response to amino acid starvation (58); cellular response to zinc ion starvation (17); cellular response to glucose starvation (62); cellular response to potassium ion starvation (5); regulation of translational initiation in response to starvation (1); cellular response to calcium ion starvation (4)
Aspect: biological process
Evidence codes: IBA biological aspect of ancestor; IDA direct assay; IEA electronic annotation; IEP expression pattern; ISO sequence orthology; ISS sequence or structural similarity

Genes annotated directly (15):
- Ambra1 (autophagy and beclin 1 regulator 1): involved in, IEP PMID:25117440
- Atg14 (autophagy related 14): involved in, IBA; IEA; ISO
- Atg7 (autophagy related 7): acts upstream of or within, ISO | involved in, ISS; ISO
- Cartpt (CART prepropeptide): involved in, IDA PMID:15680948; IDA PMID:9590691; IEA; IBA; 1 more
- Ctsl (cathepsin L): involved in, IEP PMID:16176344
- Lamp2 (lysosome associated membrane protein 2): involved in, ISS; IBA; ISO
- Max (MYC associated transcriptional regulator X): involved in, IEP PMID:10446908
- Nr1h3 (nuclear receptor subfamily 1, group H, member 3): involved in, IEP PMID:33770194
- Pcsk9 (proprotein convertase subtilisin/kexin type 9): involved in, IDA PMID:16407292; IEA; ISO
- Ppm1d (protein phosphatase, Mg2+/Mn2+ dependent, 1D): involved in, IEP PMID:23520533
- Rraga (Ras-related GTP binding A): involved in, IBA; ISO
- Sphk1 (sphingosine kinase 1): involved in, IEP PMID:16959847
- Srd5a1 (steroid 5 alpha-reductase 1): involved in, IEP PMID:9729333
- Srebf1 (sterol regulatory element binding transcription factor 1): involved in, IDA PMID:16407292; IEA; ISO
- Vps41 (VPS41 subunit of HOPS complex): involved in, IEA

Genes annotated directly: acts upstream of or within, ISO (25):
- Eif2ak4 (eukaryotic translation initiation factor 2 alpha kinase 4)
- Gas6 (growth arrest specific 6)
- Glul (glutamate-ammonia ligase)
- Pik3c2b (phosphatidylinositol-4-phosphate 3-kinase, catalytic subunit type 2 beta)
- Tnrc6a (trinucleotide repeat containing adaptor 6A)
- Dnajc15 (DnaJ heat shock protein family (Hsp40) member C15)
- Ehmt2 (euchromatic histone lysine methyltransferase 2)
- Fbxo22 (F-box protein 22)
- Atg5 (autophagy related 5)
- Gcgr (glucagon receptor)
- Wnt4 (Wnt family member 4)
- Mfsd2a (MFSD2 lysolipid transporter A, lysophospholipid)
- Wnt2b (Wnt family member 2B)
- Dsc2 (desmocollin 2)
- Myh13 (myosin heavy chain 13)
- Pik3c3 (phosphatidylinositol 3-kinase, catalytic subunit type 3)
- Pik3c2a (phosphatidylinositol-4-phosphate 3-kinase, catalytic subunit type 2 alpha)
- Myod1 (myogenic differentiation 1)
- Cadps2 (calcium dependent secretion activator 2)
- Rnase4 (ribonuclease A family member 4)
- Fnip1 (folliculin interacting protein 1)
- Wrn (WRN RecQ like helicase)
- Wnt9b (Wnt family member 9B)
- Foxa3 (forkhead box A3)
- Tcf7l2 (transcription factor 7 like 2)

Genes annotated directly: involved in, ISO (15):
Atg4b, Stk26, Cav1, Srebf2, Clec16a, Fads1, Sfrp1, Bmpr2, Gas2l1, Tbc1d7, Nupr2, Mtor, Sirt1, Wdr45b, Akr1c3

Genes annotated directly: involved in, IBA (8):
Rragd, Pak1, Rragb, Pak2, Pak5, Pak4, Rptor, Pak3

Genes annotated directly: involved in, IEA; ISO (10):
Elapor1 Gba1 Jmy Lrrk2 Map1lc3a Ppara Prkaa1 Tfeb Wipi1 Zfyve1

Genes annotated directly: involved in, ISS; ISO (12):
- Alb (albumin)
- Foxo1 (forkhead box O1)
- Klf10 (KLF transcription factor 10)
- Krt20 (keratin 20)
- Map1lc3b (microtubule-associated protein 1 light chain 3 beta)
- Pdk4 (pyruvate dehydrogenase kinase 4)
- Ripor1 (RHO family interacting cell polarization regulator 1)
- Stk24 (serine/threonine kinase 24)
- Tsc1 (TSC complex subunit 1)
- Tsc2 (TSC complex subunit 2)
- Wdr45 (WD repeat domain 45)
- Yme1l1 (YME1-like 1 ATPase)

Genes annotated directly: involved in, ISS; IEA; ISO (4):
Wipi2, Flcn, Ttc5, Inhbb

Further genes annotated to more specific terms (131):
Acp5 Asns Atf2 Atf3 Atf4 Atxn3 Axin1 Bcl2 Becn1 Becn2 Bglap Bhlha15 Castor1 Cdkn1a Chka Comt Ctnnb1 Ctsk Cyp11b2 Depdc5 Dlx5 Eif2ak2 Eif2ak3 Eif2s1 Fas
Fblim1 Fos Foxo3 Fxn Gabarap Gabarapl1 Gabarapl2 Gck Gcn1 Gpr155 Grin2b Hfe Higd1a Hnrnpa1 Hnrnpl Hrk Hspa5 Igf1 Igf1r Impact Insr Itfg2 Jun Kat5 Kics2
Kptn Lars1 LOC100911229 LOC134479845 LOC134484162 Map3k5 Mapk1 Mapk3 Mapk8 Mcu Micu1 Mios Mitf Mtmr3 Mybbp1a Nfe2l2 Nprl2 Nprl3 Nuak2 Pck1 Pick1 Pik3r4 Plin2 Plin3 Pmaip1
Ppp1r15a Prkaa2 Prkag1 Prkag2 Prkag3 Prkcd Prkch Prkd1 Psenen Rnf152 Rnf167 Rpl17 Rps25 Rragc Rrp8 Runx2 Samtor Sar1a Sar1b Seh1l Sesn1 Sesn2 Sesn3 Sh3glb1 Slc2a1
Slc34a1 Slc38a2 Slc38a3 Slc39a4 Slc39a5 Slc3a2 Slc7a5 Slco2b1 Smok Smokwl3 Smokwl5 Sp1 Sp7 Stk11 Suv39h1 Szt2 Tbl2 Tnfrsf11a Tp53 Trim32 Tulp3 Ucp2 Ulk1 Upp1 Vldlr
Wdr24 Wdr59 Xbp1 Ywhag Ywhaz Zc3h12a
